Organism: Canis lupus familiaris
Source: Gene Ontology annotations
Aspect: biological process
Evidence codes: IEA electronic annotation

Genes annotated directly (1):
- TRAF3IP2 (TRAF3 interacting protein 2): involved in, IEA

GO term: protein localization to P-body
Any process in which a protein is transported to, or maintained at, a P-body.
Identifier: GO:0110012
Synonyms: protein localisation to P-body; protein localization to cytoplasmic mRNA processing body; protein localization to P body
Parent terms: is a protein localization to organelle
